NGF (Homo sapiens): relations recorded in MSigDB transcription factor motif sets

NGF has its expression controlled by ITGAL; MYOD1; POU6F1; REPIN1; TCF3; TFCP2; VDR; ZEB1.